Organism: Macaca mulatta
Source: Gene Ontology annotations
Aspect: biological process
Evidence codes: IBA biological aspect of ancestor; IEA electronic annotation

Genes annotated directly (1):
- UBASH3B (ubiquitin associated and SH3 domain containing B): involved in, IBA

Genes annotated directly: involved in, IEA (4):
ANK2, KCNK16, PTK2B, DIAPH1

Further genes annotated to more specific terms (38):
DRD1, JPH2, CXCL10, THY1, SNCA, CASQ2, TRPC1, CALM1, F2, A0A5F8APL3, AKAP6, CEMIP, FKBP1A, PLCG1, PDPK1, JPH3, F6ZX97, CALML3, F2RL3, APLNR, CALM3, CAPN3, RYR2, GPER1, FKBP1B,
LACRT, NPSR1, CD19, CXCL11, JPH4, CLIC2, CALM2, JPH1, CASQ1, F2R, CX3CL1, GSTM4, SRI

GO term: regulation of release of sequestered calcium ion into cytosol
Any process that modulates the frequency, rate or extent of the release into the cytosolic compartment of calcium ions sequestered in the endoplasmic reticulum or mitochondria.
Identifier: GO:0051279
Synonyms: regulation of calcium ion (Ca2+) mobilization; regulation of calcium mobilization; regulation of cytoplasmic release of sequestered calcium ion (Ca2+); regulation of cytoplasmic release of stored calcium ion (Ca2+); regulation of release of stored calcium ion (Ca2+) into cytoplasm; regulation of release of stored calcium ion (Ca2+) into cytosol
Parent terms: is a regulation of calcium ion transmembrane transport
Regulates: regulates release of sequestered calcium ion into cytosol
Child terms with annotated genes: regulation of release of sequestered calcium ion into cytosol by sarcoplasmic reticulum (20); negative regulation of release of sequestered calcium ion into cytosol (1); positive regulation of release of sequestered calcium ion into cytosol (21)
